Relations of Homo sapiens LMNA in MSigDB transcription factor motif sets, through Pathway Commons

LMNA has its expression controlled by BACH1; BACH2; CDC5L; GTF2A1; GTF2A2; HNF4A; JUN; MAZ; MEF2A; MYB; NF1; PAX6; POU1F1; POU2F1; POU3F1; POU3F2; TEAD1; ZIC1; ZIC3.